Organism: Saccharomyces cerevisiae S288C
Source: Gene Ontology annotations
Aspect: biological process
Evidence codes: IMP mutant phenotype

Genes annotated directly (1):
- JHD2 (histone demethylase): involved in, IMP (part of mitotic cell cycle) PMID:25248920

Further genes annotated to more specific terms (1):
- RAD61 (Rad61p)

GO term: regulation of chromosome condensation
Any process that modulates the rate, frequency, or extent of chromosome condensation, the progressive compaction of dispersed interphase chromatin into threadlike chromosomes prior to mitotic or meiotic nuclear division, or during apoptosis, in eukaryotic cells.
Identifier: GO:0060623
Parent terms: is a regulation of chromosome organization
Regulates: regulates chromosome condensation
Child terms with annotated genes: negative regulation of chromosome condensation (1)
